Disease: mitochondrial DNA depletion syndrome 9
Species: Saccharomyces cerevisiae S288C
Database: Alliance of Genome Resources disease annotations
Description: A mitochondrial DNA depletion syndrome that is characterized by infantile onset of hypotonia, lactic acidosis, severe psychomotor retardation, progressive neurologic deterioration, and excretion of methylmalonic acid, and has material basis in autosomal recessive inheritance of homozygous or compound heterozygous mutation in the alpha subunit of the succinate-CoA ligase gene on chromosome 2p11.
Identifier: DOID:0080128
Synonyms: fatal infantile lactic acidosis; Mitochondrial DNA Depletion Syndrome 9 (Encephalomyopathic Type with Methylmalonic Aciduria); mitochondrial DNA depletion syndrome 9 (encephalomyopathic with methylmalonic aciduria); MTDPS9; SUCLG1-RELATED CONDITION
Parent terms: is a autosomal recessive disease; is a mitochondrial DNA depletion syndrome; is a lactic acidosis; is a Succinate-Coa Ligase Deficiency
Evidence codes: IEA electronic annotation

Associated genes (1):
- LSC1 (succinate--CoA ligase (GDP-forming) subunit alpha): implicated via orthology, IEA based on SUCLG1 (Hsa)
